Transcription factor: ZNF432 (zinc finger protein 432)
Species: Homo sapiens
Database: DoRothEA, low-confidence levels D and E
Confidence scale: A (highest, curated) to E (lowest, predicted from motifs or co-expression)

Confidence E, positive mode of regulation (299):
FBXW2, MDM4, ZZEF1, ADNP2, MTMR7, ZNF682, THAP8, SENP6, ODR4, C1orf159, CNTD1, DHX36, CPSF4, ZNF26, PP2D1, RARS2, MFSD8, MAPKAPK5, ENDOU, PRP4K, RBM26, OVGP1, SEC22B, SNIP1, ANGEL2,
MRPL32, ANAPC2, POU2F1, MYLK4, ZKSCAN8, SREK1, RBFOX3, SFPQ, TCERG1, TPP2, TNRC6A, SNX3, RNF32, RSPH4A, ZNF33A, GON4L, PCBD1, ZNF700, BRWD3, RBAK, CENPL, SRSF11, ZRANB2, ZNF529, ATP6V0A2,
SRP19, RARS1, GHRL, SUPV3L1, POLR3F, MASTL, RBBP6, ZNF451, DVL3, ZNF121, PSTPIP2, GPHRB, CFAP45, FAM184B, TSLIG1, EOLA2, SRSF10, MEIOC, PLEKHD1, DUS1L, EDRF1, PRPF40A, DDX51, MDM2, PROSER1,
NUP43, TAF7L, ZNG1C, ZNF800, SAP30BP, PPAN, TMEM168, SAR1B, NECAP1, ZNF333, CHFR, SLC25A46, GOLGB1, ARFIP2, NPEPL1, THUMPD2, GARIN1A, AHI1, MASP2, BANF1, CCT6B, FTSJ1, RPRD1B, RBIS, QRICH1,
OST4, GTF3C2, MON2, UFD1, RINT1, ZNF224, LY6G5B, ZNG1A, TAF11, ZMYM2, P2RY11, CNIH2, USP16, ZNF655, SNRPA1, ZNF596, GRIN2C, WDR75, UNC5CL, ARFGAP1, GK5, NUP54, CENATAC, BTAF1, ASPDH,
SPG7, TRIM39, TMEM41B, ZNF84, PIP5K1A, UPK3B, IL13, ANKHD1, TSPYL2, ENTPD4, DHX38, SLC9A8, C1orf52, FYRD1, UTP15, HMGXB3, DNAJC10, PPP4R3A, VPS33B, USP15, CACUL1, DICER1, NDST2, SEC16A, TRIOBP,
DIABLO, STRADA, MAPK8, PLPP5, ZNF12, TTC17, ZNF268, ZNF841, LTO1, U2AF1L4, PDZK1, INO80D, SFT2D2, FKTN, FBXO4, ZNF75A, NAA25, ILF3, RBM3, CUL4A, ETV6, AKAP8, VCPKMT, SLC19A2, GK,
INTS14, SECISBP2, POLR1C, ATAD5, REM2, PSEN1, TENT2, RAD54L2, CWF19L1, GRM2, PDCD5, DDX19B, ZNF256, LASP1NB, G2E3, LRRC39, SCML1, CYP2C8, LUC7L2, ADAM32, TDG, SLC51A, AZU1, CCDC57, STX16-NPEPL1,
ATR, ZBTB43, EWSR1, ZNF383, AARSD1, ERVK3-1, FAM209A, TPH1, SELENOI, RBM44, PIGL, TTC32, RMP64, ABHD18, MYSM1, NR2C1, YJU2B, NGDN, CCNT1, PSMD6, PPP1R11, FLVCR1, ZNF3, ZNG1E, DPY19L3,
CCNC, TRIM33, CCDC188, DNAJC2, TIMM23B, KCNJ14, RWDD2A, NEU3, ATG2B, AP1G1, HSPA14, YTHDC2, ZNF226, CBX5, METTL14, TYW5, MTCP1, BCL2L15, SIAH1, IGFALS, MAP6D1, ZNF350, RBM34, ZNF791, LARP4B,
FPGT-TNNI3K, BCLAF1, COG3, ANKHD1-EIF4EBP3, MSL3, ZNF461, DERL2, ZNF773, NRG4, EOGT, UFM1, ANKRD13C, SLC4A5, FBXO36, STK31, ZDHHC6, RC3H1, PI4K2B, U2AF1, PGM3, RBM25, MAP3K19, WRN, ZNF326, RSPRY1,
ZNF440, FAM204A, NUP107, USP49, DBF4, ANKLE2, ZNF7, FAM209B, SPR, FAM91A1, DCUN1D2, TBCEL, WDR55, GPATCH2, MRRF, NDUFAF5, MPHOSPH10, ZNF587B, XRN1, CHD2, SETDB1, USPL1, NFX1, LRRFIP2
